9+0 non-motile cilium
Rattus norvegicus, Gene Ontology annotations

A non-motile cilium where the axoneme has a ring of nine outer microtubule doublets but no central microtubules (and is therefore called a 9+0 axoneme).

Identifier: GO:0097731
Synonyms: 9+0 immotile cilium; non-motile 9+0 cilium
Parent terms: is a non-motile cilium
Child terms with annotated genes: photoreceptor cell cilium (127)
Aspect: cellular component
Evidence codes: IEA electronic annotation; ISO sequence orthology

Genes annotated directly (5):
- Enkd1 (enkurin domain containing 1): located in, ISO
- C13h1orf115 (similar to human chromosome 1 open reading frame 115): located in, ISO
- Arl13b (ARF like GTPase 13B): is active in, IEA; ISO | located in, IEA
- Iftap (intraflagellar transport associated protein): located in, ISO
- Arl13a (ARF like GTPase 13A): located in, IEA

Genes annotated directly: located in, IEA; ISO (5):
Pkhd1, Tulp3, Cfap96, Phyh, Dynll2

Genes annotated directly: is active in, ISO (18):
Drd1, Drd2, Drd5, Exoc2, Exoc4, Exoc5, Exoc7, Exoc8, Galr3, Nmur1, Npffr1, Npy2r, Prlhr, Smo, Sstr3, Ttll5, Ttll6, Ttll7

Genes annotated directly: is active in, IEA; ISO (5):
- Galr2 (galanin receptor 2)
- Ift80 (intraflagellar transport 80)
- Mchr1 (melanin-concentrating hormone receptor 1)
- Npy5r (neuropeptide Y receptor Y5)
- Ttll4 (tubulin tyrosine ligase like 4)

Further genes annotated to more specific terms (127):
- Abca4 (ATP binding cassette subfamily A member 4)
- Adgrv1 (adhesion G protein-coupled receptor V1)
- Ahi1 (Abelson helper integration site 1)
- Alpk1 (alpha-kinase 1)
- Ank3 (ankyrin 3)
- Arl3 (ARF like GTPase 3)
- Arr3 (arrestin 3)
- Atp1a4 (ATPase Na+/K+ transporting subunit alpha 4)
- Bbs4 (Bardet-Biedl syndrome 4)
- Bbs7 (Bardet-Biedl syndrome 7)
- Bsg (basigin)
- Cacna1f (calcium voltage-gated channel subunit alpha1 F)
- Cdc50a (cell division cycle 50 P4-ATPase accessory subunit A)
- Cdhr1 (cadherin-related family member 1)
- Cep250 (centrosomal protein 250)
- Cep290 (centrosomal protein 290)
- Cerkl (CERK like autophagy regulator)
- Cetn1 (centrin 1)
- Cetn2 (centrin 2)
- Cetn3 (centrin 3)
- Cfap410 (cilia and flagella associated protein 410)
- Cib2 (calcium and integrin binding family member 2)
- Cnga1 (cyclic nucleotide gated channel subunit alpha 1)
- Cnga3 (cyclic nucleotide gated channel subunit alpha 3)
- Cngb1 (cyclic nucleotide gated channel subunit beta 1)
- Cngb3 (cyclic nucleotide gated channel subunit beta 3)
- Crb1 (crumbs cell polarity complex component 1)
- Fam161a (FAM161 centrosomal protein A)
- Gnat1 (G protein subunit alpha transducin 1)
- Gnat2 (G protein subunit alpha transducin 2)
- Gnat3 (G protein subunit alpha transducin 3)
- Gnb1 (G protein subunit beta 1)
- Gnb3 (G protein subunit beta 3)
- Gnb5 (G protein subunit beta 5)
- Gngt1 (G protein subunit gamma transducin 1)
- Grk1 (G protein-coupled receptor kinase 1)
- Guca1a (guanylate cyclase activator 1A)
- Guca1b (guanylate cyclase activator 1B)
- Gucy2e (guanylate cyclase 2E)
- Gucy2f (guanylate cyclase 2F)
- Hnf1a (HNF1 homeobox A)
- Ift122 (intraflagellar transport 122)
- Ift140 (intraflagellar transport 140)
- Ift20 (intraflagellar transport 20)
- Ift52 (intraflagellar transport 52)
- Ift57 (intraflagellar transport 57)
- Ift88 (intraflagellar transport 88)
- Impg1 (interphotoreceptor matrix proteoglycan 1)
- Inha (inhibin subunit alpha)
- Iqcb1 (IQ motif containing B1)
- Kiaa1549 (KIAA1549 homolog)
- Kif17 (kinesin family member 17)
- Kif3a (kinesin family member 3a)
- Kifap3 (kinesin-associated protein 3)
- Lca5 (lebercilin LCA5)
- Lyar (Ly1 antibody reactive)
- Magi2 (membrane associated guanylate kinase, WW and PDZ domain containing 2)
- Mak (male germ cell-associated kinase)
- Map1a (microtubule-associated protein 1A)
- Map1b (microtubule-associated protein 1B)
- Mertk (MER proto-oncogene, tyrosine kinase)
- Myo3b (myosin IIIB)
- Myo5a (myosin VA)
- Myo7a (myosin VIIA)
- Myrip (myosin VIIA and Rab interacting protein)
- Nphp1 (nephrocystin 1)
- Nphp4 (nephrocystin 4)
- Nup42 (nucleoporin 42)
- Ocrl (OCRL, inositol polyphosphate-5-phosphatase)
- Opn1mw (opsin 1, medium wave sensitive)
- Opn1sw (opsin 1, short wave sensitive)
- Opn3 (opsin 3)
- Opn5 (opsin 5)
- Pcare (photoreceptor cilium actin regulator)
- Pcdh15 (protocadherin related 15)
- Pdc (phosducin)
- Pde6a (phosphodiesterase 6A)
- Pde6b (phosphodiesterase 6B)
- Pde6c (phosphodiesterase 6C)
- Pde6d (phosphodiesterase 6D)
- Pde6g (phosphodiesterase 6G)
- Pde6h (phosphodiesterase 6H)
- Pex6 (peroxisomal biogenesis factor 6)
- Phlpp2 (PH domain and leucine rich repeat protein phosphatase 2)
- Pip4k2a (phosphatidylinositol-5-phosphate 4-kinase type 2 alpha)
- Prcd (photoreceptor disc component)
- Prkca (protein kinase C, alpha)
- Prom1 (prominin 1)
- Prph (peripherin)
- Prph2 (peripherin 2)
- Ptgs1 (prostaglandin-endoperoxide synthase 1)
- Ptprk (protein tyrosine phosphatase, receptor type, K)
- Rab27a (RAB27A, member RAS oncogene family)
- Rab37 (RAB37, member RAS oncogene family)
- Rapgef4 (Rap guanine nucleotide exchange factor 4)
- Rd3 (RD3 regulator of GUCY2D)
- Rgs9 (regulator of G-protein signaling 9)
- Rgs9bp (regulator of G protein signaling 9 binding protein)
- Rho (rhodopsin)
- Rom1 (retinal outer segment membrane protein 1)
- Rp1 (RP1, axonemal microtubule associated)
- Rp1l1 (RP1 like 1)
- Rpgr (retinitis pigmentosa GTPase regulator)
- Rpgrip1 (RPGR interacting protein 1)
- Rpgrip1l (Rpgrip1-like)
- Sag (S-antigen visual arrestin)
- Sdccag8 (SHH signaling and ciliogenesis regulator SDCCAG8)
- Septin2 (septin 2)
- Shank2 (SH3 and multiple ankyrin repeat domains 2)
- Slc24a1 (solute carrier family 24 member 1)
- Slc24a2 (solute carrier family 24 member 2)
- Slc24a4 (solute carrier family 24 member 4)
- Spata7 (spermatogenesis associated 7)
- Sptbn5 (spectrin, beta, non-erythrocytic 5)
- Stx3 (syntaxin 3)
- Tbcc (tubulin folding cofactor C)
- Tmem237 (transmembrane protein 237)
- Topors (TOP1 binding arginine/serine rich protein, E3 ubiquitin ligase)
- Tsga10ip (testis specific 10 interacting protein)
- Ttc8 (tetratricopeptide repeat domain 8)
- Tulp1 (TUB like protein 1)
- Ush1c (USH1 protein network component harmonin)
- Ush1g (USH1 protein network component sans)
- Ush2a (usherin)
- Vcan (versican)
- Wdr19 (WD repeat domain 19)
- Whrn (whirlin)
